Organism: Macaca mulatta
Source: Gene Ontology annotations
Aspect: molecular function
Evidence codes: IBA biological aspect of ancestor; IEA electronic annotation

Genes annotated directly (2):
- SLC25A36 (solute carrier family 25 member 36): enables, IEA; IBA
- SLC25A33 (solute carrier family 25 member 33): enables, IEA

GO term: pyrimidine nucleotide transmembrane transporter activity
Enables the transfer of a pyrimidine nucleotide, any compound consisting of a pyrimidine nucleoside esterified with (ortho)phosphate, from one side of a membrane to the other.
Identifier: GO:0015218
Parent terms: is a nucleotide transmembrane transporter activity
